NSG2 (Homo sapiens): relations recorded in curated interaction databases

NSG2 interacts with ANKRD46 (IntAct/BioGRID) [PMID 32296183]; APLP2 (BioGRID) [PMID 33961781]; APOC1 (IntAct/BioGRID) [PMID 21900206]; ASAH1 (IntAct/BioGRID) [PMID 28514442]; C3orf52 (IntAct/BioGRID) [PMID 32296183]; CCDC51 (BioGRID) [PMID 33961781]; CLEC7A (IntAct/BioGRID) [PMID 32296183]; DNAJC16 (BioGRID) [PMID 33961781]; ECM1 (IntAct/BioGRID) [PMID 28514442]; ERGIC3 (BioGRID) [PMID 33961781]; HCFC1R1 (HPRD) [PMID 16169070]; HSPA5 (IntAct/BioGRID) [PMID 28514442, 33961781]; ITFG1 (BioGRID) [PMID 33961781]; ITM2B (BioGRID) [PMID 33961781]; NDUFA2 (IntAct/BioGRID) [PMID 21900206]; RPS27 (IntAct/BioGRID) [PMID 21900206]; RRH (IntAct/BioGRID) [PMID 32296183]; SERPINH1 (IntAct/BioGRID) [PMID 21900206]; SH2B2 (HPRD) [PMID 15383276]; SLC35F6 (BioGRID/HPRD) [PMID 16169070]; STX18 (HPRD) [PMID 16169070]; SUPT4H1 (IntAct/BioGRID) [PMID 21900206]; TMEM59 (BioGRID) [PMID 33961781]; TNNT1 (IntAct/BioGRID) [PMID 21900206]; TSPAN6 (IntAct/BioGRID) [PMID 21900206].
NSG2 interacts with UCHL3 (IntAct/BioGRID) [PMID 21900206]; ZNF768 (IntAct/BioGRID) [PMID 21900206].